Organism: Homo sapiens
Source: miEAA, miRBase Seed family mature

microRNAs (1):
hsa-miR-198

microRNA set: GUCCAGA
